double-stranded DNA 5'-3' DNA exonuclease activity
Canis lupus familiaris, Gene Ontology annotations

Catalysis of the sequential cleavage of mononucleotides from a free 5' terminus of a double-stranded DNA molecule.

Identifier: GO:0051908
Synonyms: double-stranded DNA 5'-3' exodeoxyribonuclease activity
Parent terms: is a double-stranded DNA exodeoxyribonuclease activity; is a 5'-3' DNA exonuclease activity
Aspect: molecular function
Evidence codes: IEA electronic annotation

Genes annotated directly (1):
- EXO1 (exonuclease 1): enables, IEA
